GeneRIF Biological Term Annotations
Organism: Homo sapiens
Source: Harmonizome
Statements describing functions of genes distilled from biomedical publications

BCL2, CHRNA7, CRP, NGF, TNFRSF1B (euthymic)
ARSA, ARSB (arylsulphatase)
CALM1, CXCL8, DEFA5, FXN, TF (chelator; A ligand with two or more separate binding sites that can bind to a single metallic central atom, forming a chelate. (Chemical Entities of Biological Interest Ontology, CHEBI_38161))
MBD2, MBD3, PCNA, POLD1, POLD3, SHC1 (p66)
P2RX2, P2RX5, P2RX7, P2RY1, P2RY2 (p2x5)
CCN1, PARM1 (epispadias; Displacement of the urethral opening on the dorsal (superior) surface of the penis. (Human Phenotype Ontology, HP_0000039))
MIR23B, PTEN (mir23b3p)
ABCB4, ACTG2, APOH, ESR1, GRM3, TNXB (obstetric)
CRK, GAB1 (syo1)
ANO5, DYSF (miyoshi)
IL10, IL4, IL4R (penicillins)
BLK, STAT4 (p355)
ETS1, MIR146A (mir146ars2910164)
AGO1, AGO2, DICER1, MIR20A, PIWIL1 (paz)
DIO2, RETN, SLC16A2, TNF (lipoatrophy; Localized loss of fat tissue. (Human Phenotype Ontology, HP_0100578))
ELOVL4, GJB3, GJB4 (variabilis)
LACRT, PNKD (c20)
CDKN1B, MYC, PIM3 (pp27)
LMBR1, SHH (triphalangeal)
E2F1, RB1 (s795)
ACVRL1, ENG (telangiectasiae)
KAT2B, MIR181A1 (mir181ab)
CREB1, MEIS1, RARB (meis1a)
PES1, WDR12 (preribosome; Any complex of pre-rRNAs, ribosomal proteins, and associated proteins formed during ribosome biogenesis. (Gene Ontology, GO_0030684))
KLF4, MAP2K5, MAP3K2, MAPK7, PKM, STAT3 (mek5)
CHRNB2, CHRNB3, SERPINB5 (p008)
MTARC1, MTARC2 (marc2; mitochondrial amidoxime reducing component 2.  (NCBI Entrez Gene Database, 54996))
FPR2, MBL2 (mrsa)
GSTM1, GSTT1, HCN4, XRCC1 (sour)
COMT, GSTM1 (puva)
